Compounds and their targets, DGIdb
Organism: Homo sapiens
Each line gives the genes, then the name.

GABPA (TTD) -> PMID28454500-Compound-92
GABPA (TTD) -> PMID28454500-Compound-95
GABPA (TTD) -> PMID28454500-Compound-96
GABPA (TTD) -> Trepenoid derivative 1
GABPA (TTD) -> OT-551
GABRA1 (TEND, TTD, TdgClinicalTrial) -> METHOHEXITAL
GABRA1 (TEND, TdgClinicalTrial); GABBR1 (TEND, TdgClinicalTrial) -> PROGABIDE
GABRA1 (TTD) -> BARBITURATE
GABRA1 (TTD) -> BARBITAL
GABRA1 (TTD) -> AMOBARBITAL
GABRA1 (modulator, positive modulator; ChEMBL, GuideToPharmacology, TTD, TdgClinicalTrial) -> INDIPLON
GABRA2 (PharmGKB); CYP2C19 (PharmGKB) -> NORCLOBAZAM
GABRA2 (modulator, positive modulator; ChEMBL, GuideToPharmacology); GABRA3 (modulator, positive modulator; ChEMBL, GuideToPharmacology); MTNR1A (inhibitor; GuideToPharmacology) -> AZD7325
GABRA3 (TTD) -> NS-2710
GABRA3 (positive modulator; ChEMBL); GABRA2 (positive modulator; ChEMBL) -> AZD6280
GABRA5 (DTC); GABRB3 (DTC); GABRG2 (DTC) -> RO-4882224
GABRA5 (TTD) -> ALOGABAT
GABRA5 (modulator; GuideToPharmacology) -> RY024
GABRA5 (modulator; GuideToPharmacology) -> ONO-8590580
GABRA5 (modulator; GuideToPharmacology) -> COMPOUND 20 [PMID: 35584373]
GABRA5 (modulator; GuideToPharmacology) -> L655708
GABRA5 (modulator; GuideToPharmacology) -> [3H]L655708
GABRA5 (modulator; GuideToPharmacology, TTD) -> BASMISANIL
GABRA6 (modulator; GuideToPharmacology) -> LAU463
GABRA6 (modulator; GuideToPharmacology) -> PZ-II-029
GABRA6 (modulator; GuideToPharmacology) -> LAU159
GABRB2 (DTC); GABRA1 (DTC) -> SANDARACOPIMARIC ACID
GABRB2 (DTC); GABRA1 (DTC) -> ISOPIMARIC ACID
GABRB3 (modulator; GuideToPharmacology) -> ETAZOLATE HYDROCHLORIDE
GABRD (TTD) -> SAGE-217b
GABRD (agonist; GuideToPharmacology) -> DS2
GABRG3 (TTD) -> RWJ-51204
GABRG3 (TTD) -> MEBUTAMATE
GABRG3 (TTD) -> STIRIPENTOL
GABRG3 (TTD) -> T-2007
GABRG3 (TTD) -> AZD-3043
GABRG3 (TTD) -> ORG-25435
GABRG3 (TTD) -> BENTAZEPAM
GABRG3 (TTD) -> SARIPIDEM
GABRG3 (TTD); GABBR1 (agonist; ChEMBL); GABBR2 (agonist; ChEMBL) -> ARBACLOFEN PLACARBIL
